microRNA set: oncogene-induced cell senescence (GO:0090402)
Species: Rattus norvegicus
Database: miEAA, GO Annotations indirect mature

microRNAs (1):
rno-let-7d-3p
